Severe myopia-generalized joint laxity-short stature syndrome
Homo sapiens, Orphanet rare diseases and associated genes

A rare developmental defect with connective tissue involvement characterized by joint hyperextensibility and multiple dislocations of large joints, severe myopia, and short stature. Other common features include retinal detachment, iris and chorioretinal coloboma, kyphoscoliosis and other spine deformities, pectus carinatum, talipes equinovarus, and progressive hearing loss.

Identifier: ORPHA:527450
Parent terms: is a Primary bone dysplasia with multiple joint dislocations; is a Rare developmental defect with connective tissue involvement

Associated genes (1):
- GZF1 (GDNF inducible zinc finger protein 1): disease-causing germline mutation(s), PMID:28475863
